Organism: Homo sapiens
Source: Harmonizome dataset COMPARTMENTS Text-mining Protein Localization Evidence Scores
Set type: cellular component
Association: protein-cellular component associations from automated text-mining of biomedical literature
Measurement: association by text-mining

Genes (275):
PGK1, AMELY, AMELX, AR, NDP, IKBKG, COL4A5, FMR1, MAOA, ZFX, ZNF41, RPS6KA6, ZFY, SRY, ARSF, ZNF674, ANOS1, PRR20C, PRR20A, PRR20E, ARMCX5, PHKG1, GPRASP3, SMPX, MECP2,
STS, GPRASP2, GABRA3, G6PD, CACNA1F, HPRT1, GLA, CDKL5, EBPL, IDS, AFF2, ADAMTS19, OTC, F9, ARHGEF6, FRMD7, COL4A6, EBP, POU3F4, ST14, CDY2A, MSL2, TGIF2LY, CHST7, IL1RAPL1,
KDM5C, SOX3, NXF3, DMD, TMEM185A, ZNF81, RPGR, ZNF711, HCCS, CDY1B, HSFY2, HSFY1, PHKB, SMS, CHML, WDR45, SERPINA7, XG, SLC41A2, GPR34, TGIF2LX, L1CAM, EDA2R, F8, GPRASP1,
GDI1, OPHN1, MSL3, PHKA1, APRT, VCY1B, VCY, AVPR2, MAOB, OCRL, PIGA, OAT, CDX4, CYLC1, VCX, VCX3B, VCX2, LDOC1, PRKAG3, CSTF2T, ARX, TRPM6, ADH5, CTAG2, RPS6KA3,
PAGE5, DUSP9, MMP20, XK, ABCD1, VCX3A, HSD17B10, MAGT1, PORCN, PRKY, PRKX, PRORP, TNXB, CCNB3, HTR2C, WLS, GJB1, VPS13A, DLG3, APPL1, COL4A4, CDYL, TRMT10C, SLC25A6, RP2,
PTER, SLC41A1, SDF2, JAML, COL4A3, KRT72, ACKR1, GGCT, DNASE1L1, RAB33A, FSIP1, ELP4, PGK2, ARSH, GK, BEX1, DDX3X, BEX2, PHF8, NXF2B, NXF2, H2AB2, PAX1, ECEL1, IRAG2,
SHROOM2, PPP1R10, THEM4, CTCF, UBA1, AGTR2, TAFAZZIN, AQP2, SLC9A7, COG6, F8A1, F8A2, DOCK11, TSPY1, ARSL, ARHGEF7, PRB3, RPS4X, TSPAN7, CFP, H2AC20, H2AC19, H2AC18, TSPY3, ARSD,
TSPY10, SKP1, TRPM7, ACSL4, NHS, NLGN3, RBMY1A1, MPP3, ZNF222, H4C4, H4C9, H4C11, H4C8, H4C14, H4C12, H4C5, H4C6, H4C1, H4C2, H4C3, H4C15, H4C16, H4C13, CYBB, PIGT,
GGN, TMC1, BCOR, TCOF1, PQBP1, PLP1, CLDN2, SAP30, FSCN1, SLC5A5, GNAS, PHB2, MCRS1, MACROH2A2, NDUFA1, MACROH2A1, DHCR7, FHL1, IL9, WNT7B, TPH2, NRCAM, GRM8, KCNQ4, WDR20,
LARS1, UBE2A, DDX19B, NR0B1, GLUD2, OCM, DIAPH2, OCM2, DAZ2, IFNA21, DAZ1, PEG3, ZKSCAN7, SATB2, CPS1, PNMA1, CHD7, TNMD, CHM, STRA8, RSPO1, OFD1, ESX1, TAF11, HLA-DRB5,
XIAP, H2AJ, H2AC7, H2AC14, H2AC12, H2AC17, KEL, H2AC11, CSTF2, COL11A2, H2AC8, H2AC4, H2AZ2, H2AB1, HLA-DRB4, CDR2, TAF1, SATB1, HNRNPU, DYRK1A, SERPINA6, OGT, HLA-DRB1, XRCC6, SHBG

Gene set: x chromosome
The sex chromosome present in both sexes of species in which the male is the heterogametic sex. Two copies of the X chromosome are present in each somatic cell of females and one copy is present in males. (Gene Ontology, GO_0000805)
